Organism: Homo sapiens
Source: KEA3, STRING library
Content: functional partners from STRING

Associated proteins (1187):
A1BG-AS1, ABAT, ABCA8, ABHD12B, ABL1, ABL2, ABLIM2, ABR, ACOT7, ACTA1, ACTB, ACTC1, ACTG1, ACTG2, ACTR1A, ACTR1B, ACTR2, ACTR3, ACTR3B, ACTR3C, ACTR5, ACVR1, ACVR1B, ACVR1C, ACVR2A,
ACVR2B, ACVRL1, ADD1, ADGRA2, ADGRB3, AFDN, AGRN, AHNAK, AIF1, AIF1L, AJUBA, AK4, AK5, AK7, AKNA, AKNAD1, AKT1, AKT2, AKT3, ALAS1, ALAS2, ALK, ALPK2, ALPK3, AMHR2,
AMZ2, ANK3, ANKEF1, ANKIB1, ANKK1, ANKRD36B, ANKRD36C, ANKRD50, AP2A2, AP3S1, APBB1IP, AR, ARAF, ARF1, ARF3, ARF4, ARF5, ARF6, ARHGAP12, ARHGAP15, ARHGAP19, ARHGAP27, ARHGAP29, ARHGAP32, ARHGAP45,
ARHGAP5, ARHGAP9, ARHGEF11, ARHGEF12, ARHGEF17, ARHGEF19, ARHGEF2, ARHGEF25, ARHGEF37, ARHGEF38, ARHGEF4, ARHGEF6, ARHGEF7, ARHGEF9, ARL1, ARL10, ARL11, ARL13B, ARL14, ARL15, ARL16, ARL17A, ARL17B, ARL3, ARL4A,
ARL4C, ARL4D, ARL5A, ARL5B, ARL5C, ARL6, ARL8A, ARL8B, ARL9, ARPC1B, ARPC5L, ARVCF, ASPM, ATP13A3, ATP5PD, ATP5PO, ATP6V0C, ATP6V1B1, ATP6V1B2, ATP6V1H, AURKA, AXL, B3GLCT, BAD, BCKDHA,
BCKDK, BCR, BICDL1, BLK, BMPR1A, BMPR1B, BMPR2, BMX, BOP1, BRAF, BRSK1, BRSK2, BTBD3, BTK, C12orf56, C1QBP, C2CD4C, CABP1, CABP2, CABP4, CABP5, CABP7, CACNA2D3, CACNG2, CALB1,
CALB2, CALM1, CALM2, CALM3, CALML3, CALML4, CALML5, CALML6, CALN1, CAMK1, CAMKK1, CAMKK2, CARD10, CARD6, CARMIL1, CASP7, CASP8, CCDC138, CCDC6, CCDC85A, CCNA1, CCNA2, CCNB1, CCNB2, CCNB3,
CCND1, CCNE1, CCNE2, CCNF, CCNG1, CCNG2, CCNI, CCNI2, CCNJL, CCNO, CCNP, CD300A, CD300LB, CD300LF, CDC14A, CDC14B, CDC25A, CDC25B, CDC25C, CDC34, CDC42, CDC42BPA, CDC42BPB, CDC42BPG, CDC42EP3,
CDC42EP4, CDH1, CDH10, CDH2, CDH20, CDH6, CDH9, CDK1, CDK14, CDK15, CDK16, CDK17, CDK18, CDK2, CDK3, CDK4, CDK5R1, CDK5RAP3, CDK6, CDKL2, CDKN1A, CDKN3, CDS2, CENPE, CENPT,
CETN1, CETN2, CETN3, CFL1, CFL2, CHCHD2, CHD1L, CHD8, CHEK2, CHMP4A, CHMP4B, CHMP4C, CHN1, CHN2, CHP1, CHP2, CHRM1, CHRNA1, CHST6, CHUK, CIB1, CIB2, CIB3, CIB4, CIT,
CLASP1, CLIP4, CLPB, CLXN, CLYBL, CNTNAP3, COA7, COMMD4, CPEB3, CPLANE2, CRBN, CRLS1, CSE1L, CSK, CSMD1, CTBP1, CTBP2, CTNNB1, CTNND1, CTPS1, CTPS2, CTTN, CUL1, CWF19L1, CYB5R4,
CYFIP1, DAAM1, DAAM2, DAD1, DAG1, DCP2, DCTN2, DDHD1, DDX10, DDX23, DDX27, DDX31, DGLUCY, DIAPH1, DIRAS1, DIRAS2, DIRAS3, DISC1, DISP3, DLG1, DLG2, DLG4, DMC1, DMD, DMPK,
DMXL1, DNAJC27, DNAJC6, DNAJC8, DNMBP, DRC8, DSTN, DSTYK, DTWD2, DUSP1, DUSP10, DUSP12, DUSP13B, DUSP14, DUSP15, DUSP16, DUSP18, DUSP19, DUSP2, DUSP21, DUSP22, DUSP23, DUSP26, DUSP28, DUSP29,
DUSP3, DUSP4, DUSP5, DUSP6, DUSP7, DUSP8, DUSP9, DVL1, DVL2, DVL3, DYNLL2, DYRK2, DYRK3, E2F1, ECH1, ECHDC1, EFCAB11, EFCAB13, EFCAB3, EFCAB6, EFCAB7, EFCAB9, EGR1, ELFN2, ENAH,
ENTHD1, EPHA1, EPHA10, EPHA2, EPHA3, EPHA4, EPHA5, EPHA6, EPHA7, EPHA8, EPHB1, EPHB2, EPHB3, EPHB4, EPHB6, EPM2A, EPN1, EPN2, EPN3, ERAS, ERBIN, ERF, ERN1, ERN2, EVL,
EYS, FAM24B, FANCA, FAR1, FARP1, FAT4, FBLIM1, FBLN1, FBXO42, FCSK, FER, FES, FEZF1, FEZF2, FGFR1OP2, FGL1, FGR, FHDC1, FHL1, FHL2, FHL3, FHL5, FLNA, FMN1, FMN2,
FMNL1, FMNL2, FMR1, FNIP2, FRK, FRMD5, FXR1, FXR2, FYN, FZD3, FZD9, GABPA, GAK, GAPDH, GATA1, GEM, GGA1, GGA2, GIT1, GIT2, GLIS3, GMIP, GMPPA, GNAI3, GNAQ,
GNB1, GNB2, GNB3, GNB4, GNB5, GNG12, GPHN, GPM6A, GPN2, GRIA1, GRIA2, GRID2IP, GRIPAP1, GSE1, GSK3A, GSK3B, GUCA1A, GUCA1B, GUCA1C, GUCY1B1, H2BC10, H2BC4, H2BC6, H2BC7, H2BC8,
HAO1, HAS1, HAS2, HAS3, HCK, HELLS, HIC2, HIPK4, HNRNPUL2, HPCA, HPCAL1, HPCAL4, HRAS, HSP90AA1, HSP90AB1, HTRA2, IDE, IGDCC3, IGF1R, IKBKB, IKBKE, INF2, INKA1, INKA2, INS,
INSR, INSRR, INSYN1, INSYN2A, IP6K1, IP6K2, IP6K3, IPMK, IQCB1, IQGAP2, IQSEC3, IRAK1, IRAK2, IRAK3, IRAK4, ISCA2, ITGA1, ITGA10, ITGB1, ITK, ITPKB, JAK1, JAK2, JAK3, JAKMIP1,
JKAMP, KCNIP1, KCNIP2, KCNIP3, KCNIP4, KCTD13, KIF11, KIF12, KIF13A, KIF13B, KIF14, KIF15, KIF16B, KIF17, KIF18A, KIF18B, KIF19, KIF1A, KIF1B, KIF1C, KIF20A, KIF20B, KIF21A, KIF21B, KIF22,
KIF23, KIF24, KIF25, KIF26A, KIF26B, KIF27, KIF2A, KIF2B, KIF2C, KIF3A, KIF3B, KIF3C, KIF4A, KIF4B, KIF5A, KIF5B, KIF5C, KIF6, KIF7, KIF9, KIFC1, KIFC2, KIFC3, KLHDC1, KLHDC10,
KLHDC2, KLHDC9, KRAS, KREMEN1, KREMEN2, KSR1, KSR2, LAMA1, LAMA2, LAMA3, LAMA4, LAMA5, LAMB1, LAMB2, LAMB3, LAMC1, LAMC2, LAMC3, LAMP5, LAMTOR3, LARS2, LASP1, LATS2, LCK, LGI2,
LHFPL4, LHX4, LIMCH1, LIMD1, LIMK1, LIMK2, LIMS1, LIMS2, LIMS3, LIMS4, LMCD1, LMO7, LPGAT1, LPP, LRFN2, LRRC4C, LRRK1, LRRK2, LRRN3, LRRTM2, LTK, LYN, MAF1, MALRD1, MAMDC4,
MAP2K1, MAP3K1, MAP3K10, MAP3K11, MAP3K14, MAP3K19, MAP3K2, MAP3K20, MAP3K21, MAP3K3, MAP3K4, MAP3K7, MAP3K9, MAPK1, MAPK10, MAPK11, MAPK12, MAPK13, MAPK14, MAPK15, MAPK3, MAPK4, MAPK6, MAPK7, MAPK8,
MAPK9, MAPKAPK5, MARCHF4, MARK1, MAST1, MAST2, MATK, MBP, MCF2, MCM3, MCM5, MCOLN2, MCOLN3, MDC1, MDGA2, MEF2A, MELK, MERTK, MET, METAP1D, MFN2, MICOS13, MINK1, MIPEP, MLEC,
MLKL, MMP2, MOB1A, MOB1B, MOB2, MOS, MPP2, MRAS, MRPS25, MRPS26, MST1R, MTOR, MUSK, MVB12B, MYC, MYH1, MYH10, MYH11, MYH13, MYH14, MYH15, MYH2, MYH3, MYH4, MYH6,
MYH7, MYH7B, MYH8, MYH9, MYL1, MYL10, MYL11, MYL12A, MYL12B, MYL2, MYL3, MYL4, MYL5, MYL6, MYL6B, MYL7, MYL9, MYLK, MYLK2, MYLK3, MYLK4, MYO10, MYO15A, MYO16, MYO18A,
MYO18B, MYO19, MYO1A, MYO1B, MYO1C, MYO1D, MYO1E, MYO1F, MYO1G, MYO1H, MYO3A, MYO3B, MYO5A, MYO5B, MYO5C, MYO6, MYO7A, MYO7B, MYO9A, MYO9B, NAA60, NAP1L1, NAP1L2, NAP1L3, NAP1L4,
NAP1L5, NAP1L6P, NCALD, NCF1, NCF4, NCK1, NCK2, NCS1, NDUFV1, NF1, NF2, NFASC, NFS1, NGEF, NISCH, NLGN2, NME4, NOL3, NPTX1, NRAS, NRXN1, NSD1, NTNG2, NTRK1, NTRK2,
NTRK3, NXPH2, OCM, OCM2, ORC3, OTULINL, OXCT1, OXCT2, PACSIN1, PACSIN2, PAK1, PAK1IP1, PAK2, PAK3, PAK4, PARD6A, PARD6B, PARD6G, PARP4, PARVA, PARVB, PASK, PAX8, PAXIP1, PBK,
PCDH12, PCDHGB4, PCSK2, PDK1, PDK2, PDK3, PDK4, PDLIM7, PDPK1, PGM2L1, PHACTR2, PHLDA2, PHYHIPL, PIGM, PIK3C2B, PIK3C2G, PIK3R1, PIM2, PIM3, PIP5KL1, PITRM1, PKDCC, PKMYT1, PKN2, PLEK,
PLEKHG4B, PLEKHH3, PLEKHN1, PLK1, PLK2, PLK3, PLK4, PLK5, PLXNA2, PLXNB2, PLXNB3, PLXNC1, PMPCA, PMPCB, PNKD, POLDIP2, POLR1H, PPAN, PPAT, PPM1D, PPM1E, PPM1F, PPM1G, PPM1H, PPM1K,
PPME1, PPP1R18, PPP2R5A, PPP2R5B, PPP2R5C, PPP2R5D, PPP2R5E, PPP3R1, PPP3R2, PRDM10, PREX1, PREX2, PRICKLE1, PRICKLE2, PRICKLE3, PRICKLE4, PRKACA, PRKACB, PRKACG, PRKCI, PRKCZ, PRKX, PRMT5, PRRC1, PRSS8,
PTDSS1, PTEN, PTK2, PTK6, PTK7, PTPDC1, PTPMT1, PTPN21, PTPN4, PTPRM, PUM3, PVALB, PXN, RAB11A, RAB11B, RAB12, RAB14, RAB22A, RAB23, RAB25, RAB2A, RAB2B, RAB33A, RAB39A, RAB39B,
RAB42, RAB4A, RAB4B, RAB9B, RABEPK, RABL2A, RABL2B, RAC1, RAC2, RAC3, RACGAP1, RACK1, RAD51, RAD51B, RAD51C, RAD51D, RAD54B, RAD54L, RADIL, RAF1, RALA, RALB, RALGPS1, RALGPS2, RAP1A,
RAP1B, RAP2A, RAP2B, RAP2C, RAPGEF1, RAPSN, RASD1, RASD2, RASGEF1B, RASGRF1, RASGRF2, RASGRP1, RASGRP2, RASGRP3, RASGRP4, RASIP1, RASL10A, RASL10B, RASL11A, RASL11B, RASL12, RASSF3, RBM6, RCVRN, REM1,
REM2, RERE, RERG, RERGL, RFPL4B, RGS14, RHBDL3, RHEB, RHEBL1, RHOA, RHOB, RHOBTB1, RHOBTB2, RHOBTB3, RHOC, RHOD, RHOF, RHOG, RHOH, RHOJ, RHOQ, RHOT1, RHOT2, RHOU, RHOV,
RIPK1, RIPK2, RIPK3, RIPK4, RIPOR2, RIT1, RIT2, RNASEH2B, RNASEL, RND1, RND2, RND3, RNF157, RNF216, RNF43, RNF6, ROBO1, ROBO2, ROCK1, ROCK2, ROR1, ROR2, ROS1, RPRD1A, RPRD1B,
RRAD, RRAS, RRAS2, RTN4RL1, SAMD4A, SAMD4B, SARAF, SCAP, SCEL, SCGN, SCRIB, SEPTIN1, SEPTIN12, SEPTIN2, SEPTIN3, SEPTIN4, SEPTIN5, SEPTIN7, SEPTIN9, SERINC1, SH2B1, SH2B3, SHMT2, SHROOM2, SHTN1,
SLC25A21, SLC25A32, SLC25A5, SLC7A14, SLC9A8, SLIT1, SLIT2, SLIT3, SLITRK1, SLITRK3, SLX4IP, SND1, SNX24, SORBS3, SOS1, SOS2, SPATA13, SPATA21, SPI1, SPOP, SPOPL, SPRTN, SPTBN1, SPTBN2, SPTLC2,
SPTLC3, SQLE, SRC, SRGAP1, SRGAP2, SRGAP3, SRMS, SRP72, SRPK1, SRPK3, SSH1, SSH2, SSH3, ST3GAL4, ST6GALNAC3, ST8SIA1, STARD9, STK10, STK24, STK38, STK38L, STMN1, STXBP4, STYX, STYXL1,
STYXL2, SUCLG2, SULT1E1, SUPT4H1, SUPT5H, SV2B, SYDE1, SYK, SYNJ1, SYNPR, SYT3, TANC1, TANC2, TAOK1, TBC1D2B, TBK1, TEC, TEKT3, TEN1-CDK3, TES, TESC, TESK1, TESK2, TET2, TEX2,
TGFBR1, TGFBR2, TIAM1, TIAM2, TM2D2, TMC5, TMED6, TMEM132D, TMEM250, TMX2, TMX4, TNFAIP1, TNIK, TNNC1, TNNC2, TNNI3K, TNS1, TNS2, TNS3, TNS4, TP53, TPTE, TPTE2, TRAF1, TRAM2,
TRANK1, TRAP1, TRAPPC5, TRIL, TRIM23, TRIP6, TSC1, TSPAN33, TTBK1, TTC19, TTLL12, TULP3, TWF2, TXK, TXNDC5, TYK2, TYRO3, UBA3, UBE2G1, UBE2R2, UBE3C, UBFD1, UBLCP1, UNC5A, USP14,
USP32, USP7, UTP14A, UTP14C, UTRN, VAV3, VCL, VIPR2, VSNL1, VWC2, WAS, WASF1, WASF2, WASF3, WASL, WDR31, WDR46, WEE1, WEE2, WSCD1, WSCD2, WTIP, XIAP, XPNPEP3, XPOT,
XRCC3, XYLT1, YAP1, YES1, YWHAE, YWHAG, YWHAH, YWHAZ, ZAP70, ZBTB21, ZBTB24, ZBTB26, ZBTB39, ZC3H14, ZC3H3, ZC3HC1, ZCCHC10, ZDHHC13, ZDHHC17, ZFP14, ZFP28, ZFP91, ZNF146, ZNF154, ZNF185,
ZNF264, ZNF354B, ZNF432, ZNF490, ZNF500, ZNF594, ZNF598, ZNF606, ZNF680, ZNF804A, ZNF862, ZYX

Kinase: PAK5 (p21 (RAC1) activated kinase 5)
